CTP biosynthetic process
Mus musculus, Gene Ontology annotations

The chemical reactions and pathways resulting in the formation of CTP, cytidine 5'-triphosphate.

Identifier: GO:0006241
Synonyms: CTP anabolism; CTP biosynthesis; CTP formation; CTP synthesis
Parent terms: is a nucleoside triphosphate biosynthetic process; is a pyrimidine ribonucleoside triphosphate biosynthetic process; is a pyrimidine ribonucleotide biosynthetic process; is a CTP metabolic process
Child terms with annotated genes: 'de novo' CTP biosynthetic process (6); CTP salvage (2)
Aspect: biological process
Evidence codes: IBA biological aspect of ancestor; IEA electronic annotation; ISO sequence orthology; ISS sequence or structural similarity

Genes annotated directly (2):
- Ctps1 (cytidine 5'-triphosphate synthase 1): involved in, IEA; ISS; IBA; ISO
- Ctps2 (cytidine 5'-triphosphate synthase 2): involved in, IEA; IBA; ISO

Genes annotated directly: involved in, IEA (8):
- Nme5 (NME/NM23 family member 5)
- Nme7 (NME/NM23 family member 7)
- Nme4 (NME/NM23 nucleoside diphosphate kinase 4)
- Nme3 (NME/NM23 nucleoside diphosphate kinase 3)
- Nme1 (NME/NM23 nucleoside diphosphate kinase 1)
- Nme6 (NME/NM23 nucleoside diphosphate kinase 6)
- Nme2 (NME/NM23 nucleoside diphosphate kinase 2)
- Nme9 (NME/NM23 family member 9)

Further genes annotated to more specific terms (6):
- Dhodh (dihydroorotate dehydrogenase)
- Uck2 (uridine-cytidine kinase 2)
- Cad (carbamoyl-phosphate synthetase 2, aspartate transcarbamylase, and dihydroorotase)
- Umps (uridine monophosphate synthetase)
- Uck1 (uridine-cytidine kinase 1)
- Cmpk1 (cytidine/uridine monophosphate kinase 1)
